SCOPOLETIN
Homo sapiens, DGIdb

Targets (6):
- ERAP1 (endoplasmic reticulum aminopeptidase 1): DTC
- GMNN (geminin DNA replication inhibitor): DTC
- ERAP2 (endoplasmic reticulum aminopeptidase 2): DTC
- GFER (growth factor, augmenter of liver regeneration): DTC
- KAT2A (lysine acetyltransferase 2A): DTC
- HSD17B10 (hydroxysteroid 17-beta dehydrogenase 10): DTC
